GO term: positive regulation of actin filament polymerization
Species: Drosophila melanogaster
Database: Gene Ontology annotations
Description: Any process that activates or increases the frequency, rate or extent of actin polymerization.
Identifier: GO:0030838
Synonyms: positive regulation of actin polymerization; up regulation of actin filament polymerization; up-regulation of actin filament polymerization; upregulation of actin filament polymerization
Parent terms: is a regulation of actin filament polymerization; is a positive regulation of protein polymerization; is a positive regulation of cytoskeleton organization; is a positive regulation of supramolecular fiber organization
Regulates: positively regulates actin filament polymerization
Aspect: biological process
Evidence codes: IBA biological aspect of ancestor; IDA direct assay; IGI genetic interaction; IMP mutant phenotype

Genes annotated directly (7):
- IRSp53 (Insulin receptor substrate 53 kDa): involved in, IBA
- sals (sarcomere length short): involved in, IMP PMID:18061565
- DAAM (Dishevelled Associated Activator of Morphogenesis): involved in, IGI with Act88F PMID:24586196; IGI with Tm2 PMID:24586196; IMP PMID:24586196; IBA
- Vrp1 (Verprolin 1): involved in, IDA PMID:17419995
- p38b (p38b MAP kinase): involved in, IGI with Mekk1, lic PMID:27402810
- dia (diaphanous): involved in, IDA PMID:23424199
- Whamy (WHAMM and JMY related): involved in, IDA PMID:26675239
